Organism: Mus musculus
Source: miEAA, miRPathDB GO Biological process mature

microRNAs (11):
- mmu-miR-1946b
- mmu-miR-196a-5p
- mmu-miR-196b-5p
- mmu-miR-1a-3p
- mmu-miR-206-3p
- mmu-miR-222-3p
- mmu-miR-3080-3p
- mmu-miR-3092-3p
- mmu-miR-331-5p
- mmu-miR-511-5p
- mmu-miR-532-5p

microRNA set: peptide biosynthetic process
